Organism: Homo sapiens
Source: Enrichr library Rummagene signatures
Set type: gene sets mined from supplementary tables of open-access papers
Resource: https://rummagene.com/

Labelled up (11):
- CAMTA1 (calmodulin binding transcription activator 1)
- CEP76 (centrosomal protein 76)
- CYLD (CYLD lysine 63 deubiquitinase)
- LARP6 (La ribonucleoprotein 6, translational regulator)
- LYPLA1 (lysophospholipase 1)
- METTL4 (methyltransferase 4, N6-adenosine)
- RERG (RAS like estrogen regulated growth inhibitor)
- RHBDL3 (rhomboid like 3)
- RNF126 (ring finger protein 126)
- SRSF4 (serine and arginine rich splicing factor 4)
- WDR5 (WD repeat domain 5)

Set: PMC9999565-12886 2023 Article 2817.nxml--Up Stream Gene In 10 000 Bp
Study: PMC9999565
